Disease: Meckel syndrome, type 11
Species: Homo sapiens
Database: GenCC gene-disease validity submissions
Identifier: MONDO:0014164

Genes (1):
- TMEM231 (transmembrane protein 231): strong (autosomal recessive, PanelApp Australia) PMID:22179047 PMID:23012439
